Organism: Homo sapiens
Source: ChEA3 tissue library, urinary
Content: genes co-expressed with the factor in samples of this tissue

Co-expressed genes (300):
CHRNA7, CDH15, KCNN1, PLEKHG4B, TRPM5, MYO15A, PDZD7, UNCX, ZNF785, ECEL1, PLPPR3, EYA1, SLC27A1, ST8SIA2, SIX2, TTC28, SIX5, COL9A2, SLIT1, CROCCP3, MMP23B, CNTFR, EFS, ELAVL4, GPR173,
NNAT, CHRNA1, RRP7BP, GOLGA6L9, EGFLAM, TEN1-CDK3, PCDH15, USP49, ZNF286B, CCDC40, GRM7, MEOX1, CCDC157, ANO8, CDH24, COL9A1, CDK3, DENND6B, ADGRG2, FAIM2, KCNE5, RP11-726G1.1, HOXC5, SHISA8, DCUN1D2,
SHD, FAM153B, HOXA4, NXF4, OR51A3P, TTC24, COL2A1, NPIPA1, DPP10, HOXC6, ARHGAP33, RGMA, TRABD2B, SLC15A1, TNFRSF25, CROCC, DISP3, BAHCC1, B4GALNT4, PAX2, SSPOP, STOX2, REC8, TSPOAP1, DET1,
CCT6A3P, CYP27C1, C2orf92, OR7E28P, RP1-274L7.4, DGKK, ROR2, RP11-440D17.2, BMPER, OR51A7, NR2F1, ATP6AP1L, L3MBTL1, SOBP, CHRND, PLA2G4B, FBN3, HOXB5, COL13A1, MPPED1, CDK10, CDH7, RP11-308D16.2, RP11-96L14.8, HOXA3,
ZSCAN1, HOXC4, GTF2IRD1, MIB2, OTOG, ZBTB46, PCBP4, AGAP4, FBLN7, KDM2B, TMEM231, AFG3L1P, HOXA5, DCDC1, C1QTNF4, RP11-57G22.1, LILRA5, HOXD10, MSI1, NPIPP1, LRRC7, RP11-1212A22.4, ZSCAN5A, TCTN2, PIANP,
WHAMMP3, WTIP, SEMA4C, LUC7L, YPEL1, CEACAM19, CROCCP2, AC008132.13, OR52R1, NPAS4, CTD-2521M24.13, OBP2A, CHRNB4, GOLGA8R, SEC14L6, XKR5, ITGA8, PLEKHG2, CITED1, LILRA2, OPHN1, UNC5C, TRDN, CH17-5A7.1, H2BW2,
ANKS3, PDE6B, CA5B, FBXO24, RSU1P2, DNAAF4, ZNF19, ADCY2, HOXD9, BBS5, RNF215, SYNE4, AZU1, VSTM2B, ABCC8, CCDC74B, ACSL6, ZNF517, SLC25A45, HOXC10, LINC00680, CACNB3, SEPTIN7P2, ZNF605, TPH1,
SEC14L4, TPTE2P2, NUP58P1, FAM186A, BCRP2, OR7E126P, KCNH2, PRRT2, SLC22A20P, CHST6, CTD-2554C21.2, ATAT1, RP13-608F4.5, CCDC154, FGF17, LYPD1, CCDC180, COL11A2, MNT, FFAR1, BOC, SYNGAP1, WBP2NL, DMRT3, KCNAB3,
OPRD1, AC005154.7, ZNF426, HSD17B13, FAM86B1, SLC29A4, EHMT2, TRIM45, PGA3, FAM74A4, GOLGA2P7, OVOS2P, LRTM3, ARK2C, SCX, DCHS2, TPTEP1, NUTM2D, SIGLEC11, HEXD, UNC5B, RP11-10O17.1, SLC4A8, RP11-124L9.2, SNTG2,
RP11-153M7.3, DLG4, SLC26A8, RP11-291L22.9, ZNF345, KIF19, TCF7L1, ADRA1A, UNC79, KIAA2012, PRR36, KNDC1, GTF2IRD2B, CARD14, ZNF154, GTF2IP7, RP3-449O17.1, IFT38, HOXB4, MATCAP1, BRSK1, VWCE, GGA1, MDK, MEX3A,
SPMIP5, DNM1P51, SSBP2, CCDC127, TCTN1, RP5-1063M23.3, TJAP1, RABL2B, PGM5P2, RPL23AP87, CSAD, CFAP92, PKD2L2, DPY19L2P2, CDH20, SMIM31, OR6V1, MAPK8IP1, UBOX5, PGA4, LRRC49, RP11-466F5.6, RCOR2, TMEM191C, PRTG,
RNFT2, EVL, LMNTD1, RP13-395E19.4, ZNF423, RBM4B, RP11-111M22.2, REDIC1, CACNA1H, C20orf96, BRICD5, BCL7A, GPR37L1, OTOA, OR51A9P, ZNF788P, CASP9, CECR7, TOGARAM2, KMT5C, TMEM178A, LPAR2, LRTM2, HOXD11, ZDHHC8BP

Transcription factor: ZNF385C (zinc finger protein 385C)
